Organism: Homo sapiens
Source: Enrichr library BioPlex 2017
Set type: proteins that physically interact with the named protein or belong to its complex
Resource: http://bioplex.hms.harvard.edu/

Genes (10):
- AHNAK (AHNAK nucleoprotein)
- BBS7 (Bardet-Biedl syndrome 7)
- GNG5 (G protein subunit gamma 5)
- H1-3 (H1.3 linker histone, cluster member)
- HRAS (HRas proto-oncogene, GTPase)
- PAG1 (phosphoprotein membrane anchor with glycosphingolipid microdomains 1)
- PSMC3 (proteasome 26S subunit, ATPase 3)
- PYGB (glycogen phosphorylase B)
- SNX21 (sorting nexin family member 21)
- VAMP3 (vesicle associated membrane protein 3)

Gene list: PMS1
